Phenotype: increased histone H3-K4 trimethylation at subtelomeric heterochromatin during vegetative growth
Species: Schizosaccharomyces pombe
Database: PomBase single-locus phenotype annotations
Description: A cellular process phenotype observed in the vegetative growth phase of the life cycle in which trimethylation of lysine at position 4 of histone H3 in heterochromatin at subtelomeric regions occurs to a greater extent than normal.
Identifier: FYPO:0006751
Synonyms: increased histone H3 K4 trimethylation at subtelomeric heterochromatin during vegetative growth; increased histone H3-K4 trimethylation at subtelomeres during vegetative growth; increased histone H3K4me3 at subtelomeric heterochromatin during vegetative growth; increased histone lysine H3 K4 trimethylation at subtelomeric heterochromatin during vegetative growth
Parent terms: is a increased histone methylation during vegetative growth; is a abnormal histone H3-K4 methylation during vegetative growth

Genes whose perturbation gives this phenotype (1):
- tor1 (TORC2 serine/threonine protein kinase Tor1): tor1delta (deletion, Chromatin immunoprecipitation experiment) PMID:29632066
